Cxxc1 (CXXC finger protein 1) (part 3 of 3)
Mus musculus, TFLink, small- and large-scale evidence

Targets, continued:
Tada3, Ca7, Fktn, Pdzd4, Acbd6, Zbtb46, Igdcc4, Tube1, Rasal2, St6gal1, Sh3rf1, Matr3, Neto1, Zfp566, Rnf126, Selenok, Sgk3, Rad51ap1, Rmc1, Cox7b, Psmd5, Lactb, Enkur, Ldhb, Mpi,
Naxd, Exd2, Kcnh2, Gdap2, Mrpl15, Zfp612, Grk4, Tfeb, Rasa2, Ints11, Arnt2, Rnpepl1, Rnf26, Adh5, Slc12a9, Mkx, Clk4, Ldb2, Gse1, Clhc1, Plgrkt, Rev3l, Tigd3, Ccm2, Tmem165,
Aasdhppt, Kcmf1, Nol8, Wdr82, Kin, Dipk1a, Ubqln1, Tmem176a, Lrrc4, Psma6, Pnpt1, Exosc9, Ssx2ip, Arhgef37, Arl5a, Tubgcp4, 2010109A12Rik, Ppp1r3d, Necap2, Zbtb49, Kcnj3, Zfp575, Selenow, Psmb7, Iqcb1,
Strap, Arfip2, Rhbdd1, Ucp2, Tmem266, Tmem41b, Commd10, P4hb, Myo1e, Zfp473, Zfp948, Rgs17, Pigo, Reep2, Kdm4b, Syf2, Cyp39a1, Gpatch3, Birc3, Pxn, Nkain2, Spata6, Erbb3, Calhm2, Ifih1,
Zmym2, Bckdk, Plpp6, Insr, Mapre2, Gstm6, Snip1, Ube4a, Get4, Psd4, Tceal8, Pdcl3, Edc3, Rbm42, Vwc2l, Slc27a3, Tnfaip8l2, Gcc1, Sil1, Ep300, Acox1, Hnrnpa3, Zc3h8, Clstn2, Il15ra,
Cfap91, Slc68a1, Spart, Gtf2f2, Col4a1, Cep350, Ift140, Ccdc90b, Dap, Acap3, Limch1, Safb2, Ikbkg, Mtmr2, Upp2, Rsl1d1, B4galnt4, Dgkq, Grk3, Mthfsd, Nsd2, Tspan13, Chtf8, Gfap, Zfp821,
Scrn3, Rprd2, Irf2bp2, Gchfr, Wdr18, Gnai3, Pip4k2a, Ablim2, Zic3, Coq7, Slc10a3, Strip1, Scyl3, Spa17, Rbm34, Nptn, Med26, Zfp119b, Ccdc138, Wdr83, Smim19, Gmeb2, Lman2, Doc2b, Tfdp2,
Thoc7, Cep120, Sod1, Pld5, Fem1a, St6galnac6, Slc25a23, Rsrp1, Kcna3, Plekhg5, Proser3, Tmem107, Sptlc2, Whamm, Acap2, Hsdl1, Tceal3, Insig2, Shroom4, Ppfia1, Col25a1, Lgalsl, Smim13, Gnptab, 9430015G10Rik,
Sp4, Crebzf, Npepl1, Skic8, Ddx19a, Uhrf2, Arf2, R3hcc1, Pola2, Xrcc3, Dusp8, Clcn5, Tlcd5, Ctu1, Zer1, Pbx4, Plpp5, Sertad3, Slc2a1, Pank2, Tmem223, Rnf20, Parp2, Txndc2, Slc31a1,
Nr1h3, Inafm1, Gm43720, Cks2, Tmem144, Abhd14b, Stx5a, Mettl28, Zfp511, Rps6kl1, Abca5, Slain2, Ift122, Fzr1, Plxdc2, Tmcc2, Map3k4, Ulk1, Pknox1, Fn3krp, Prkaa1, Ipo5, Tgs1, Cox7a2, Scoc,
Nrxn1, Atg7, P3h2, Cramp1, Tnks2, Ppp1r12c, Sipa1l3, Gk, Mrps6, Acox3, Gm28036, Zfp655, Zfpm2, Dnase1l1, Cwf19l2, Akap11, Fstl3, Kansl1l, Mef2a, Relch, Eapp, Btbd2, Rbms1, H2ac25, Pdik1l,
Top1mt, Samhd1, Habp4, Arf1, Nxn, Rab11fip2, Ehd1, Zmpste24, Mettl22, Atxn10, Ehbp1, Nynrin, Zc3hc1, Prmt3, Elp4, Mib1, Rwdd3, Tmem200b, Trabd, Ccdc85c, Cnot2, Mmgt2, Fam91a1, Atm, Myo1d,
Usp35, Wdr73, Sumo3, Pgrmc2, Dtx4, Dazap1, Cyp4f13, Dnm3, Sh3bp1, Mapk8, Slc39a6, Armc6, Aurkb, Rpl19, Cntn1, Dact1, Nrbp1, Hnrnpc, Parg, Cln3, Atp5if1, Orai1, Aarsd1, Ganab, Coq9,
Dcaf4, Lsm6, Rmi2, Dph3, Prune1, Wdpcp, Atg2b, Irak1, Wdr75, Atp5me, Gps1, Dnajb9, Cacng3, Pigx, Atf3, Fam234a, Mllt3, Zfp933, Osgepl1, Rhebl1, Klhdc2, Isoc2b, Ect2, Lifr, Helz2,
Mfsd12, Eif5, Pomt1, Bzw2, Hgh1, Psmc1, Gpr137b, Myzap, Dennd10, Kif5b, Depdc1b, Mpst, Xpc, Stim2, Homez, Cd164l2, Tmc6, Dse, A330017A19Rik, Prpsap1, Gpsm1, Slc11a2, Ryk, Lars1, Rps19,
Grina, Farp1, Calm2, Adgb, Iftap, Dhrs7, Tnpo1, Nckap1, Usp36, Pigv, Itpkb, Aldh5a1, Cyp17a1, Sh3glb1, Gid4, Asb15, Rps6ka1, Usp18, Stxbp5, Utp3, Cfap57, Pard6b, Creb3, Pgm3, Tmem47,
Chgb, Klf16, Ercc8, Agbl5, Edem1, Arhgef12, Aebp2, Hdac11, Gpr85, Nop58, Lrrn4cl, Iqsec3, Sez6, Polr3h, Rcbtb1, Rheb, Polr1b, Acy3, Grid2, Zbtb7a, Arf4, Otud5, Zfp871, Rab35, Got1,
Hccs, Sec23b, Cog7, Amotl2, Zfp560, Fxn, Mis18a, Slc6a8, Sdf2l1, Depdc7, Slc37a2, Rtl6, Pkmyt1, Ppm1l, Sephs1, Mcrip1, Ca14, Rarg, B4galt6, Btbd19, Ube3d, Cdkn2a, Tcof1, Sdf4, Tent4b,
Epb41l2, Echdc3, Wwp2, Nop9, Gm43302, Greb1l, Wscd1, Commd7, Nrg3, Sptbn1, Ephb4, Rbm33, Ripk1, Mark4, Pinlyp, Nova1, Mtfr2, Ppie, Plch1, Csrnp3, Spry2, Tyms, Ankrd24, Msi2, Olfml2a,
Arhgap39, Palm, Setd3, Shank1, Arhgap29, Cfap58, Asrgl1, Mtnd2, Def8, Timm21, Erlec1, Clstn3, Ca11, Kiss1r, Adgrl3, Rab28, Nrip1, Glrx5, Gfm2, Entrep3, Prelid1, Cpne8, Rmi1, Ccdc66, Hyou1,
Rps13, Erich2, Cab39, Cep112, Tle1, Psma5, Pgap6, Pcbp1, Clk1, Psmd13, Cox14, Hmgxb4, Tex30, Gatad2b, Rimkla, Ak4, Rnf182, Terf2, Dhfr, Tnks, Mark1, Ncald, Mtmr14, Dusp7, Ptcd2,
Nudt8, Pbrm1, Prkar1b, Gria4, Uqcc4, Fbxo46, Rpl31, Cfap97d2, Ppp2r5d, Crcp, Ppp1r12a, Carmil1, Hpcal1, Cdca5, Rtn1, Usp32, Fbxl18, Zfp692, Chchd4, Cplx1, Cdk14, Limd2, Abcf3, Hnrnpul1, Tmem128,
Lin7c, Pih1d2, Fam149b, Mars2, Tbc1d4, Paqr7, Kdm6a, Yju2b, Ccdc186, Nherf2, Atad2b, Gpatch4, Rnf2, Tbck, Dhx35, Slc60a2b, Uxs1, Rnf207, Dydc1, Tubgcp6, Gm26920, Pawr, Vamp1, Cmpk1, Wdr53,
Cltb, Abca17, Orc2, Phlpp2, Luzp1, Phf2, Pheta1, Capns1, Ccdc120, Bfar, Edem3, Wdr48, Zfp617, Ppp4r1, Dnajc12, Zfp638, Glod4, Prpf6, Rfx7, Rtbdn, Stx3, Icmt, Dbf4, Itpa, Wdr4,
Tob1, Nt5dc1, Psd, Morf4l2, Ctnna3, Pls3, Jmjd1c, Slc30a9, Jakmip1, Stambpl1, Nsrp1, Phf5a, Dab2ip, Fmr1, Hscb, Timm17b, Jhy, Ttll4, Prickle4, Ece2, Zfp296, Idh2, Polr2c, Arl4a, Carnmt1,
Fgf18, Esr1, Grb7, Immp1l, Ndufc2, Fbxl14, Gm21738, Aldh1l2, Nipa1, Nr2c2, Gabarapl1, Kif23, Hadha, Pdf, Patj, Sat1, Gpr108, Klhl35, Kmt2b, Rnf169, Gmpr2, Sorbs2, Tent4a, 2410002F23Rik, Ppp2r2d,
Slc35b4, Pard3, Map2k3, Ctu2, Atp5f1a, Ctps1, Aurka, Hint2, S1pr1, Dbndd1, Gm20458, Arfgap2, Arpp21, Gnl2, Pdhb, Adcy3, Pam, Kdm8, Dnajc9, Fastkd5, Senp1, Sulf2, Ttyh1, Nabp2, Yy1,
Ssh1, Nrf1, Tmem108, Yme1l1, Degs1, Tsc22d1, Rtn4rl1, Cdk5rap1, Chid1, Zfp58, Atg3, Nsfl1c, Laptm4a, Rpl35, Tbrg1, Vta1, Tfpt, Hdgfl2, Kif3b, Rap1gap, Phlda1, Nsmce2, Wdfy3, Trappc6b, Senp2,
Pgap3, Mfsd1, Tle4, Cep135, Shank2, Catsperd, Cpt2, Tut4, Tmem203, Thumpd3, Gm10720, Man2c1, Clpb, Aktip, Cenph, Grtp1, Dpp10, Myl6b, Rasa4, Tmem209, Large2, Ppp3ca, Noazfp, Hif3a, Zfp639,
Mrpl42, Dsn1, Tmem87b, Tppp3, Tmub2, Rfc1, Top3a, Ankrd42, Parp3, Prkcd, Ube2b, Rnf103, Acsl6, Rrm2b, Tbpl1, Tsc2, Pabpc1l, Ermp1, Taf1d, Pou2f1, Ndufb4, Fbf1, Chst2, Mast3, Bmp2k,
Taf7, Ddx39a, Fnbp4, Btbd9, Gm20422, Atp5f1e, Pkn2, Map2, Dbr1, Shoc2, Slc39a14, Pnp, Bahd1, Edem2, Ormdl3, Gxylt1, Vopp1, Ik, Slc30a7, Catsperg1, Zfp697, Adam9, Kctd9, Spata33, Top2a,
Nkain3, Acat3, Sinhcaf, Arl5b, Inava, Erlin2, Msh6, Zfp426, Tmem177, Aifm3, Med4, Pi4k2a, Zfp608, Rem2, Cdiptos, Zfp935, Rbbp5, Dnajb12, Zfp688, Rgs9bp, Gba2, Shld2, Ciz1, Ppa1, Nsmf,
Abcf2, Ing5, Zbtb6, Tbc1d30, Cdh13, Mettl23, Gtf2e1, Ndel1, Ccar1, Pdss1, Ccng2, Pold2, Aldoa, Lsm4, Ptpn21, Kirrel2, Cryzl2, Aplp2, Ly6h, Pak6, B9d2, Sec24a, Slc4a10, Wee1, Gak,
Muc1, Parp6, Rbmxl1, Brinp3, Larp4, Ube2t, Sir2l1, Lamc2, Ccdc110, Blcap, Slc25a28, Ctnna2, Hnmt, Celsr3, Ajuba, Engase, Aunip, Fbn1, Nacc1, Epha5, Gm42688, Ints12, Mis18bp1, Fam53c, Cyp46a1,
Lysmd4, Scn9a, Mknk2, Abcc1, Tmem123, Fam193a, Adar, Sgcd, Socs7, Clybl, Fam131a, Rnf139, Ticam1, Lipe, Rhou, Ppp1r3f, Adat2, Golim4, Pomgnt1, Pgs1, Zdhhc18, Mboat2, Rnf121, Pnma1, Zfp28,
Nudcd2, Gm5475, Polr1g, Shc3, Tbc1d16, Fbxo32, Parp12, Hmgb3, Rilpl1, Bmal1, Rogdi, Pde7b, Parvb, Eif3b, As3mt, Vasp, Tsga10, Zfp516, Pmpca, Gng4, Camsap2, Gnb2, Tex19.1, Ca4, Akt1s1,
Rpl18, Prkar2b, Kif3a, Elac1, Slc25a32, Lig3, Wdtc1, Klhl11, Npy2r, Ccne1, Tcea1, Bcl7b, Bcas2, Sh3bp5l, Jagn1, H2ac8, Purg, Smpd4, Gtf3c5, Dact3, Uchl5, Zfp786, Mrps27, Hnrnph2, Unc119b,
Mrpl27, Eva1b, Zdhhc13, Setbp1, Odad3, Map7d1, Slc30a6, Fech, Pabir2, Rgp1, Lmnb1, Pclo, Fdx1, Hmbox1, Tmed1, Gla, Gm20521, Dok5, Sri, Inpp1, Clba1, Atl2, Josd2, Cep97, Fndc4,
Armh3, Tlcd3a, Ostc, G3bp1, Hmgxb3, Aprt, Calcrl, Hspb1, Rimbp2, Vkorc1l1, Fam221a, Ctbp1, Pih1d1, Rpl29, Eif1, Wdr83os, Clu, Galc, Dync2i1, Aig1, Zfp839, Pdcd2, Tsr1, Bud13, Prrc1,
Naglu, Nampt, Impdh2, Zranb2, Ubtd1, Elk4, Ogfod1, Ptpra, Gramd4, Pgm1, Fastkd2, Ido1, Tmem9b, 1700001O22Rik, Vdac1, Zfp825, Alyref, Dlgap4, Tkfc, Rgs2, Fen1, Rora, Fam135a, Eya3, Fbxw7,
Tpp2, Ppp1r26, Rpusd3, Camk2a, Atf6, Rell2, Ipo7, Pold3, Mboat1, Lrig3, Dnajc16, Zfp653, Bbs10, Rab30, Osbp2, Dab2, Lsm11, Ctsf, Dio2, Mttp, Brca1, Sec61a1, Tpst2, Tmem185a, Hus1,
Yipf3, Ltv1, Slc25a16, Banf1, Chd1l, Tomm7, Eml6, Ech1, Clpp, Pex12, Trim11, Banp, Mrpl11, Tsen15, Tk2, Clasp1, Dph7, Zfat, Rbm15b, Cep57l1, Abi1, Neurl2, Atp6v1c1, Tceanc2, Fam227b,
Sec61b, Rint1, Rffl, Plekhf2, Tmem167, Nudt12, Zmym6, A730061H03Rik, Yju2, Mfap1b, Rfx8, C730034F03Rik, Zfp157, Exo5, Azin1, Rassf6, Gab2, H2ac11, Tcf3, Neu3, Tnk2, Igsf9, Zdhhc21, Rwdd4a, Rps6kc1,
Tab2, Kiaa0895, Tmem260, Ebpl, Tmem42, Itpkc, Grpel1, Nhsl1, Ndufv3, Tecr, Ostm1, Trim13, Zng1, Zfand2a, 1810024B03Rik, Sdccag8, Zfp493, Ccdc184, Endov, Srrt, Brwd3, Rpp38, Eif4enif1, Isca1, Chpf,
Dtl, Dnajc3, Pgap1, Retreg2, Recql5, Mccc1, Tpk1, Ezh1, Lrch3, Ap2b1, Gabra1, Cpne7, Exosc4, Ier3ip1, Ppp2ca, Akap6, Zfp40, Hdac4, Oasl1, Copz1, Uri1, Mims1, Prpf39, Nxt1, Sbf1,
Rrp15, Prpf38a, Trpc1, Lemd3, Entrep1, Csde1, Nek4, Cfap100, Pxylp1, Tmem268, Med12l, Eif2d, Ift57, Nup205, Cdc73, Adm, Wars2, Iglon5, Bach2, Tgfb1i1, Mro, Fam120a, Rsph3b, Cbx2, Poglut3,
Ppp6c, Katnal1, Gpc2, Itga8, Zbtb16, Zc3h3, Shcbp1, Mrpl54, Ppp2r2b, Rasa1, Ppp1r11, Nudcd3, Dmap1, Adamtsl1, Epas1, Hax1, Raf1, Gpi1, Urb1, Cyb5d1, Sox9, Rnf19a, Thyn1, Obsl1, Ndfip2,
Nme2, Svip, Tmem8b, Nsa2, Xkr6, Pgls, Ahdc1, Carf, Ube2q1, Scnm1, Mtarc2, Urgcp, Elmod2, Abcc4, Abhd14a, Tceal7, Vps29, Fbxo44, Aspscr1, Dcp2, Dzip3, Stag3, Rpl7a, Pnrc2, Cfap45,
Pdk4, Zrsr2-ps1, Hsf1, Bud31, Haus4, Eftud2, Rfc4, Vangl1, Fam234b, Cacna2d2, Phf24, Usp12, Zfp952, Acvr1b, Ndufaf6, Ttc3, Mfhas1, Oaz1, Rnf115, Gars1, Ralb, Dalrd3, Dpysl3, Ndufs1, Lrrtm3,
Fan1, Slc30a1, Dcaf15, Slc41a2, Arl4d, Vcf1, Tef, Zfp329, Fbxo36, Ankhd1, Igfbp3, Znfx1, Grik4, Spire2, Kirrel1, Lnpep, Virma, Smim8, Nck1, Atp9b, Lmo2, Zkscan17, Sh2b2, Tuba4a, A330070K13Rik,
Prkar2a, Tex52, Ftl1, Faap24, Tsnax, Zfp595, Emc9, Gtpbp10, Kitl, Ubl7, Pofut4, Rnf128, Vegfc, Mon1a, Eif4h, 2310009B15Rik, Aida, Qser1, Celsr1, Ccdc28b, Gm29394, Xrra1, Wsb2, Syt2, Stx4a,
Gm20695, Tbc1d1, Rab11fip3, Racgap1, Kif19a, Kdg4, Fbxo24, Wdr7, 3300002I08Rik, C2cd2, Grik5, Gde1, Nr2c1, Ap1s2, Prorsd1, Aldh18a1, Zswim4, Sema5b, Ap2a1, Pigc, Zc4h2, Trim44, Dgat2, Txnl1, Mapk1ip1,
Tti2, Washc1, Borcs8, Rcan3, Sez6l2, Adam10, Gpr155, Nipsnap2, Kcnk3, Fam32a, Basp1, Fubp1, Zgrf1, Ndufc1, Dpf2, Ddrgk1, Pcbp4, Tsku, Sgpl1, D8Ertd738e, Galnt18, Ranbp17, Necab3, Zc3h18, Eefsec,
Kdsr, Lpcat3, Nudt4, Arfrp1, Ddah1, Naxe, Mmut, Pusl1, Cpeb4, Syde1, Hacd2, Polr1e, Lrmda, Ago3, Mrpl13, Elovl7, Cdc23, Zfp593, Gm11175, Tsfm, Rigi, Syt9, Per2, Gpr165, Zfp879,
Mocs3, Ube2i, Mtx3, Atp5mk, Dnttip2, Tjp2, Ap1m1, Sdad1, Mbtps1, Cpeb1, Trpm8, Pls1, Als2, Commd6, Gpr25, Tial1, Snrnp40, Dgki, Tmpo, Plxna1, Cdr2l, Tada1, Bri3bp, Jade2, Nhlrc1,
Septin9, Pex11b, Magoh, Cnnm2, Ankrd10, Fip1l1, Tet1, Vps9d1, Dctn5, Pkig, Sertad1, Tent2, Abcg4, Bivm, Map2k7, Ppp1r15a, Apaf1, Exoc2, Pabpc4, Sppl3, Ercc6l, Nos1, Prorp, Trp53inp2, Catsper2,
Zfp583, Tecpr2, Fos, Tsc1, Riok3, Slc9a1, Susd4, Pcbd2, Nsmce1, Hcfc1r1, Zfp24, Ppp2r5e, Cdon, Acsf3, Ppp4r3a, Aadat, Dnase2a, Mon1b, Rexo1, Eif4e, Yipf1, Hipk1, Lysmd1, Nfatc3, Pdk1,
Nfia, Tm9sf2, Gnai2, Cnksr3, Tmem125, Utp14b, Bloc1s4, Edn1, Tmem25, Slc25a46, Scai, Mib2, Ubxn2b, Vmn1r4, Sf3b1, Lrif1, Ntmt1, Fam53a, Metap2, Fam81a, Bag1, Mbd5, Nudt9, Irf5, Erap1,
Pdxdc1, Rce1, Gemin7, Copb1, Supt3, Fads2, Clcn3, P4htm, Dcun1d2, Chst11, Pacrg, Poldip2, Pgm2l1, Ralgps2, Nmt2, Kifc2, Rab5b, Rapgef6, Nbr1, Cep89, Sema3c, Ap3b1, Vrk1, Pnkd, Polr2b,
Tmbim6, Mrps9, Zfp12, S100a13, Katnb1, Mcm3ap, Slc16a14, H1f0, Nfix, Rbck1, Mau2, Usp31, Pcmtd2, Abca8b, Sptbn4, Pja1, Qrich1, Plekho2, Itgb3bp, Atg4a, Trub1, Cilk1, Angptl1, Rnf145, Pik3c2a,
Bag4, Gpatch8, Polr2g, H1f3, Unc5c, Slc50a1, Wnk4, Lrrc47, Gatd1, Impdh1, Coro1a, Ro60, Gabpb1, Polr2j, Mrpl18, Smg7, Nsmaf, Cwc27, Rplp2, Ccna2, Nek3, Sfrp4, Kcnb1, Nod1, Prima1,
Arf3, Ankrd29, Gemin2, Apcdd1, B4galt2, Pin4, Rnf130, Fpgt, Nt5c3, Siah2, Zfp950, Rnf38, Phrf1, Stard7, Tle3, Zbed4, Vcan, Osgin2, Rbbp4, Acer2, Ints13, Stk17b, Myo5a, Dnajb3, Arfgef1,
Sirt7, Lrrc27, Taz, Dleu7, Pdp1, Wdr5b, Dpy19l4, Ptrh1, Pmepa1, Kcnq3, Kif24, Mtbp, Clpx, Gria2, Ndufv2, Eif1b, Dctn6, Eif3a, Cebpz, Pcgf2, Adck1, Srrm2, Pebp1, Hps5, Ssbp1,
Mrnip, Wdr89, Atg2a, Slc16a6, Zfand6, Cgrrf1, Ch25h, Gmcl1, Itpr1, Ppil4, H3c2, Shisa5, Tmem63a, Ctso, Lypd1, H2ac7, Klhdc10, Cep20, Foxred1, Ranbp3l, Dner, Rgmb, Pde4d, Rbm4b, Helz,
Kcnn1, Gsk3a, Pabpc1, Rnd2, Arid1a, Txndc12, Slc22a23, Rraga, Ctdp1, Ube2j2, Nfic, Adamts5, Tmem248, Ythdf3, Tyw3, Garnl3, Atp5pd, Arnt, Amz2, Snx6, Mff, Eif4e2, Tmem117, Tigd5, Pogk,
Stox1, Rnf114, Kpna1, Gria1, Hmox1, Keap1, Mal, Med8, Tesk1, Klf9, Ddx49, Sned1, Pcmtd1, Dcaf1, Ube2c, Clip2, Rragb, Med10, Wdr26, Ufl1, Zbtb3, Atoh8, Tsn, Sntg1, Myo9a,
Cacybp, Stxbp1, Psmd14, Oplah, Fras1, Nrg1, Tmem135, Gmppb, Cadm4, Wscd2, Zmym5, Gpr37, Atp11c, Lamtor2, Tmem258, Prkn, Otop2, Cfap20, Wwtr1, Rpl32, Anapc10, Usp5, Pik3r3, Cdh4, Ubr2,
Nsdhl, H2az1, Pik3r1, Rhoa, Slx9, Ythdf1, Prdx1, Sgsh, Clgn, Castor2, Syngr4, Nr2f6, Cabp1, Ndrg1, Mob3c, Ddhd1, Ctc1, Ndufs8, Glra1, Nkap, Pank1, Ogdhl, Emc7, Stk4, Mrpl37,
Prnp, Mgmt, Dennd5a, Mphosph9, Pfkfb3, Doc2a, Epb41l5, Ankrd13a, Deaf1, Gm21981, Rad54l, Mettl15, Cemip, Cntn5, Hagh, Nup58, Cables2, Tmem35b, Msi1, Dram1, Cadm2, Sapcd2, Rasgrf1, Pex6, Tnrc6b,
Rasd1, Zbtb4, Dnajc19, Edc4, Rbm10, Tnrc6c, Map3k9, Gins3, Cdin1, Zfp866, Wasf3, Ten1, Prxl2a, Rbm19, Ank, Srsf9, Baiap2l2, E130116L18Rik, Lzic, Tzmp1, Rab22a, Metap1d, Gpr63, Zfp708, Tdp2,
Vps11, Cage1, Parp9, Atp6v0c, Mlec, Yrdc, Sipa1l1, Rbbp6, Rpap2, Zfp239, Atp5mf, Zxdc, Pqbp1, Surf4, Cptp, Wdr44, Ncoa5, Zfp11, Tesk2, Ranbp9, Nucleolin, Prpf4, Fau, Rpl28, Mgrn1,
Rab4b, Pitpnb, Cenpb, Eif2s2, Zfp758, Timm10b, Sod2, Trmt9b, Rsph3a, H2ac15, Mbd2, Pxmp4, Gm10718, Ndufaf5, Peds1, Mrpl12, Rnf14, Fez1, Usp3, Mrm2, Pskh1, Brat1, Tubgcp2, Ergic3, Heatr1,
Ivd, Cpsf3, Nptxr, Fitm2, Usp30, Rlim, Prdx6, Cdk10, Oas1b, Jarid2, Azi2, Stk11, Cnst, Scand1, Senp8, Golga7, Kcnb2, Sfxn2, Nop16, Bcl6, Rbak, Usp14, AU040320, Srrd, Prpf19,
Mtmr11, Nde1, Rbx1, Gm27029, Nrxn3, Snx15, Tpd52, Lamb3, Haus6, Ppp1r13b, Dcph1, Itpripl1, Pigt, Rsbn1l, Mxi1, Zfp442, Asxl1, Sgo2, Ap5m1, Oas1c, Mtnd3, Fpgs, Hsf2, Paxip1, Aen,
Mpped2, Smarcc1, 4930408O17Rik, Cnpy4, Ngrn, Rapgef4, Rtf2, Pitpnm2, Secisbp2, Syvn1, Tmem175, Ddit3, Lrrc14, Zdhhc4, Ciapin1, Rbm5, Cep131, Srp19, Epop, Usp25, Kctd3, Crhr1, Haghl, Dtwd2, Cpne5,
Mios, Adgrv1, Supt7l, Pigyl, Sun2, Pex13, Hlf, Oxsm, Mafk, Ccdc40, Med28, Nrdc, Nudc, Dennd11, Vpreb1a, Czib, Mrps18c, Kif17, Dennd2a, Slc39a8, Tmem97, Dlgap3, Luc7l2, Nat8f1, Tbk1,
Scamp2, Clcn6, Slc6a7, Dnajb1, Mrps11, Cox6b1, Xylt2, Irf7, Wnk1, Camk2d, Opa1, Ddx27, Dgkg, Zfp827, Cdc5l, Tshz1, Fbxo5, Ero1b, Sco2, Wdr35, Nck2, Srsf2, Ssmem1, Ppp5c, Ago4,
Gm10840, Dtx3, Zfp703, Gm29609, Slc26a2, Lbh, Appl1, Map4k1, Gtf2ird1, Ago2, Farsa, Odf2, Kctd1, Acad12, Nif3l1, Oacyl, Bdh1, Ndufs4, Snap29, Ybx1, Dnaaf5, Zfp518a, Galnt2, Ing1, Hacd1,
Rfc2, Chic2, Pitpnm3, Ccdc117, Mrpl55, Rnf4, Bak1, Gnas, Gm10717, Eif2s1, Narf, Timm22, Uspl1, H2bc7, Zswim8, Zfp114, Slc35f6, Eri2, Tceal9, Gm49486, Cav1, Capza2, Garre1, Tlcd3b, Bzw1,
Smad5, Rwdd1, Mrpl34, Slc52a2, Tnpo3, Bcl2, Hnrnpf, Tinf2, Ddx54, Smad4, Avl9, Fancc, Cbx1, Cdc42bpb, Trim24, Rad51, Zfp598, Pals1, Lamtor3, Sec13, Otud6b, Tbcd, Nop2, Gm2a, Iqschfp,
Ikzf2, Cic, Nploc4, Atox1, Cspp1, Srebf2, Ank1, Ccz1, Dennd6b, C1qtnf2, Spag4, Cntn2, Tmem50a, Nbl1, Fig4, Mrpl51, Esrrg, B9d1, Rrp9, Trak2, Fam20c, Hat1, Flvcr1, Ufsp2, Ppfibp2,
Zfp518b, Jph4, Cep295, Gpt2, Chp1, Kif5a, Jakmip3, Zswim3, Cinp, Poll, Epn1, Pdia6, Ago1, Rtca, Cmklr2, Ube2d3, Pde4dip, Smc3, 6430550D23Rik, Smg5, Ube2z, Wipi2, Polr2l, Gm10719, Cops9,
H2bc3, Lhfpl7, Dnai3, Smarcb1, Cntd1, Pigg, Kremen1, Gnpda1, Pla2g7, Zfp808, Ndufb5, Serpinb9, Slc25a19, Diablo, Myorg, Cabin1, Slf1, Zfp414, Ube2m, Ppfia2, Exoc5, Fdxr, Cdkal1, Cd38, Prep,
Nedd4, Noxo1, Ogg1, Dynlrb1, Tfr2, Tpgs2, Myo10, Unc13a, Dnajc25, Cfl2, Hspa8, Srsf4, Stk25, Sft2d1, Cenpw, Mrpl44, Msc, Jrkl, Ttc5, Zfp696, Ddx31, Dcun1d4, Ptpre, Macroh2a1, Ube3c,
Acacb, Arhgef39, Znrf1, Thoc6, Nt5c, Ddhd2, Clip1, Eef1akmt2, Gnptg, Pot1a, Map3k2, Sox8, Sec24c, Trappc2b, Eya1, Npc1, Fgfr1, Lyzl4, Radil, Zhx2, Npc2, Vat1l, Cnot10, Crb3, Pcsk4,
Eif3k, Incenp, Cpsf7, Pet100, Arih1, Ttll9, Btf3, Mdn1, Rnf10, Plekha5, Ephb3, Irgq, Hnrnpab, Dhx57, Scarb1, Epc2, Rcor2, Gmps, Ggt7, Minpp1, Dph5, Pik3ca, Zfp397, Mier1, Mavs,
Abcd1, Cenpn, Diaph3, Rabggtb, Zscan22, Gpr6, Kif2c, Serpinb6b, Asic2, Rnf11, Paxbp1, Golm1, Kcnd3, Gm20517, Fbxw17, Usp9x, Mterf4, Nthl1, Usp1, Dusp5, Pigb, Amph, Zfp212, Cr1l, Ctsb,
Trim46, G6pdx, Smarce1, Aagab, Hspb3, Enkd1, Zfp235, Tcp1, Ss18l2, Nr4a1, Creb5, Ythdf2, Amdhd2, Lrrc8d, Pdcd6ip, Gan, Itga2b, Mdm4, Kcna2, Nucb1, Agtpbp1, Snx19, Otud4, Usp13, Ppp1r3e,
Maged1, Slc26a6, Cables1, Siva1, Nr1d1, Csrp1, Gfer, Asf1b, Fam193b, Tmem259, Nosip, Hmg20b, Sin3b, Zfp334, Mtdh, Tmsb10, Wdfy1, Pno1, Peak1, Zfp64, Vezt, Ggct, Gm20449, Tpst1, Trim17,
Sike1, Fem1b, Kmt2d, Eif2b3, Apbb3, Zdhhc24, Adrb1, Scg5, Pcdhgc3, Entpd1, Msantd1, Ift88, Slc16a3, Foxj2, Ccdc157, Zfp46, Phtf2, Plcd1, Katna1, Zfp619, BC049762, Erc2, Lrp1, Gng13, Fign,
Cnn3, Clvs2, Cdc20, Calcoco2, Epn3, Asb13, Tle5, Casp2, Epb41l1, Atp2a2, Dmac1, Best1, Bola1, Tiam1, Dsg2, Nelfcd, Dusp11, Stam2, Snx17, Fkbp1b, Immt, Smim20, Btf3l4, Alkbh4, Zbtb45,
Fbxw9, Lonrf2, Zfp830, Wrap53, Ei24, Urod, Lrrc1, Nhlrc3, Rabgap1l, Plpbp, Olfm3, Jun, Rasgef1b, Rnf227, Exoc6b, Gm29427, Rbm4, Pgp, Dmac2, Fggy, Prkaa2, Gfus, Larp7, Ica1, Ino80e,
Atg4b, Nabp1, Vsir, Chaf1a, Serinc3, Mrps18a, Vdac2, Ccdc97, Slc38a6, Zfp568, Snx10, Cnpy1, Ahcyl1, Ezh2, Gnao1, Bad, Frat1, B930094E09Rik, Ublcp1, Cog8, Sgms1, Supv3l1, Ptdss1, Atp2b2, Zfp1008,
Prrt1b, Cfap126, Gbf1, Recql4, Zc3h15, Chst14, Lmf2, Zfp13, Cybc1, Ndst3, Coa4, Rtn4, Actl6b, Frmpd4, Pole3, Fem1c, Tbc1d7, Primpol, Stard4, Snph, Tgfbr1, Tmcc1, Naa10, Bcl2l2, Dnajb2,
Eif2ak1, Gmds, Piga, Cmtm3, Ankrd9, Cep152, Rhobtb1, Prkci, Pals2, Rmnd5a, Abcd4, Tcea2, Clspn, Stard5, Fbxo7, Slc22a21, Cdk5, Pola1, Mlycd, Pdk2, Fanca, Rhd, Osbpl9, Mrpl1, Phkb,
Zc3h11a, Zfp532, Fbxl12, Hsd17b7, Wdr19, Atg10, Tmem94, Prss35, Ttc39d, Ythdc1, Npff, Vdac3, Gm28042, Leng9, Atosa, Ppm1d, Jmjd7, Slfn9, Odr4, Pip4k2c, Pdzd2, Stat3, Rnps1, Zfp142, Zhx1,
Frmd6, Trib1, Alkbh1, Zfp597, Fam13a, Fam227a, Pex3, Nudt5, Pvalb, Mcoln1, Sema6a, Enpp1, Nr5a2, Plekha2, Ccdc124, Atp5po, Wfdc3, Cfap119, Ahcy, Eprs1, Agmo, Tmem131, Tgif1, Mamdc4, Tmem59l,
Slc39a1, Rpl21, Shq1, Mogs, Smc6, Ube2f, Nol4l, Klhl18, Faah, Nkrf, Gm6034, Mrpl28, Mycbp, Pkd2l2, Fkbp8, Lrrn3, Lrriq3, Faxc, Fasn, Rbbp9, Mmachc, Atp5f1c, Nopchap1, Akap9, Lsg1,
Itgb3, Txnl4b, Ap3s2, Madd, Dyrk3, Stk24, Arhgef11, Ndfip1, P2rx7, Rhbdl3, Phf19, Arhgef40, Pfdn1, Dis3l2, Hivep3, Exosc1, Mdga1, Cpeb3, Atp6v1f, Mtnd4l, Tspo, Asic3, Ccdc83, Ubr1, Cox20,
Trappc2l, Poc5, Add1, Upf3a, Zfp39, Ndor1, Fkbp3, Mtln, Hdac7, Tmem51, Gmfb, Eml4, Ppat, Pcnt, Lsm8, Lims2, Hspa5, Tmem220, Sumo1, Zbtb7c, Sgms2, Togaram1, Socs6, Srek1ip1, Ccdc159,
Kbtbd6, Zcchc3, Vps35, Camk1d, Rnf111, Nt5dc3, Golt1b, Capn7, Prdm10, Camk1, Phf8, Amt, Ppara, Cntrl, Cers5, Retreg1, Clk3, Nt5c1a, Nsl1, Pprc1, Spdye4b, 5730522E02Rik, Twf2, Prc1, Bet1,
Tuba1a, Alg12, Ranbp3, Lrsam1, Rbbp7, Srsf11, Depdc1a, Cacna1i, Gpx8, Gabrg3, Uqcc3, Rnf113a1, Gatc, Rassf7, Nbas, Elmod1, Hif1an, Ube2r2, Cggbp1, Bin1, Kpna4, Nop56, Phlpp1, Gcdh, Sfpq,
Ppil2, Nrsn1, Man1a, Xpnpep3, Zfp213, Chsy3, Yap1, Mms22l, Polr1d, Abr, Cdk11b, Nphs1, Ankfy1, Micu1, Lrrc46, Cdt1, Derl3, Lrfn2, Map3k10, Sarnp, Qtgal, BC024978, Mbnl1, Mdfic, Cox11,
Vwa1, Dut, Cpne1, Myef2, Atp13a2, Il10rb, Eif2ak4, Acad11, Fbxo9, Ugp2, Ttc14, Rrp8, Trmt11, Fis1, Evi5, Snrpd1, Uggt2, Zfp574, Hopx, Mynn, Prrc2b, Nexmif, Cep41, Esrrb, Pgam1,
Tomm70a, Uqcc6, Usp53, Fosb, Ndufv1, Agrn, Mapk10, Zfp579, Sik3, Arhgap27, Ppan, Creb1, Stpg2, Slc35b1, Slc10a7, Mbtd1, Sfxn1, Taok2, Atad1, Daam1, Gpn2, Dctn1, Zfp944, Lrrc8a, Kbtbd2,
Usp27x, Frmd5, Rnf144b, Mplkip, Cyb5a, Dis3, Pomk, Zfp318, Kifap3, Reep1, Adcy7, Stag2, Mtor, Itfg1, Phip, Exoc4, H2bc18, Brd7, Rbis, Snrpd2, Nrip3, Plod3, Slc35a3, Wdr11, Bcl2l15,
Fam174c, Rnf31, Cmss1, Cyp1a1, Slc35f2, Ppp2r1a, Tmed4, Kri1, Chmp3, Pnpla7, Entpd5, Rdh13, Ankrd52, Ttc39a, Alkbh8, Yipf6, Ranbp10, Cntrob, Coa8, Slc4a2, Phb1, Tmem222, Elovl6, Idi1, Axin2,
Alkbh5, Limk1, Ldha, Atp2c1, Slc25a3, Coq3, Fam151b, Dock9, Prdm5, Rprd1b, Myt1l, Oxa1l, Rab33a, Faf1, Calhm5, Fyttd1, Polr1f, Plin2, Tspyl2, Pde4b, Spring1, Ppp3cb, Iffo1, Ccdc91, 4930558K02Rik,
Lrig2, Zeb1, Bmpr1a, Fbxo33, Zfp69, Pwwp2b, Scaf8, Mgat3, Alkbh7, Dnajb6, Zfp384, Plcb1, Arhgap21, Bckdha, Paox, Psmc6, Bpgm, Mr1, Zfp182, Kif6, Ccdc136, Tasp1, Ankrd54, Slc35a4, Caap1,
Hipk3, Gabrb3, Tulp4, Ggnbp2, Ccdc92b, Rpl15, Acd, Pex26, Snrpb2, Armc8, Ccrl2, Slc35a1, Smcr8, Malt1, Zfp9, Fbxl9, Tdg, Tmem63b, Nipal3, Vps26a, Rabl6, Cox7c, Hnrnpll, Rpl27a, Rpl35a,
Dapk1, Lix1, Osbpl8, Chek2, Iffo2, Prkar1a, Shank3, Sez6l, Eif4a2, Slc26a5, Cenpl, Arhgef19, Spock3, Cbx6, Lars2, Lrrc24, Scaf4, Htr6, Mri1, Lyset, Zfp961, Psmb1, Bcl2l11, Zbtb44, Cox6c,
Ube3b, Ercc6, Suz12, Oaz2, Ran, Lonrf3, Eif4g1, Golgb1, Slc60a2a, Gosr2, Rgl1, Ccni, Cycs, Rbm6, Gm10643, Ccdc192, Taf10, Smarcc2, Tm2d3, Cbx5, Gtpbp6, Sybu, Kpnb1, Aggf1, Srsf10,
Trnt1, Trappc5, Flcn, Wbp2, Taf1c, Gsap, Dyrk1b, Comtd1, Id4, Mtif2, Atxn7l3, Mgat4a, Tmem109, Sar1b, Gm10778, Orc5, D630036H23Rik, Med22, Hip1r, Pip4k2b, Tspan4, Iqcg, Upp1, Cnih2, Zfp536,
Kat6a, Gtf2b, Marchf6, AY074887, Mkrn3, Mcm3, Syt5, Rgs20, Lrrc40, Kcnc1, Hsbp1, Zfp974, Rfk, Reps1, Cerk, Prkca, Cox4i2, Alg3, Brf2, Mtmr12, Mapk3, Tmx1, Irf9, Cenpu, Rpl30,
Arl2bp, Ilkap, Pygo1, Parp11, Aurkaip1, Alg5, Tarbp1, Pex1, Uap1, Uba52, Slc35b2, Manba, Luc7l, Hk1, Zc3h12a, Arl2
